Hydroxyzine dihydrochloride
Homo sapiens, DSigDB

Evidence: text mining of abstracts

Genes named with it (99):
- AATF (apoptosis antagonizing transcription factor): PMID 21633583, 24384224, 23933923, 20890617, 21410033, 23178380
- ACE (angiotensin I converting enzyme): PMID 21032888, 24800475, 22382219, 21978477, 23124387, 23565462
- ACHE (acetylcholinesterase (Yt blood group)): PMID 22985836, 24384224, 23855492, 21999858, 20626730
- ACKR5 (atypical chemokine receptor 5): PMID 24020372, 22457418, 22457418, 21619579, 21611183, 20504881
- ALB (albumin): PMID 21704294, 23112277, 21191781, 23114949, 23949839, 21562642
- AMBP (alpha-1-microglobulin/bikunin precursor): PMID 20734216, 24192265, 21727275, 21873694, 22888360
- ARCN1 (archain 1 coat protein complex I subunit delta): PMID 22956077, 22749973, 23286886, 23518215, 24675102
- ARSA (arylsulfatase A): PMID 20074897, 22433508, 24780670, 20850713, 20090541, 21514578
- ASRGL1 (asparaginase and isoaspartyl peptidase 1): PMID 24854894, 23910807, 21556746, 23727426, 24213952
- ATP4A (ATPase H+/K+ transporting subunit alpha): PMID 21887129, 23293228, 23947994, 21976678, 21976678, 21976678
- BBS9 (Bardet-Biedl syndrome 9): PMID 20627230, 21514904, 22305362, 23767352, 24286017, 20852092
- CASP3 (caspase 3): PMID 24290605, 25009773, 22038211, 20405274, 20626730
- CCT2 (chaperonin containing TCP1 subunit 2): PMID 24038083, 20093755, 20721834, 21609785, 23624094
- CD4 (CD4 molecule): PMID 21563172, 21833973, 23633367, 21720558, 22112715, 22576568
- CD53 (CD53 molecule): PMID 20883166, 23268985, 22939021, 21520137, 19896306, 23350023
- CD8A (CD8 subunit alpha): PMID 20883166, 19816937, 23896422, 24102979, 20600517, 20942964
- CDT1 (chromatin licensing and DNA replication factor 1): PMID 21854820, 21417789, 21417789, 21880209, 21880209, 22434677
- COX8C (cytochrome c oxidase subunit 8C): PMID 24193797, 25021735, 24020372, 20192653, 24504222
- CSF2 (colony stimulating factor 2): PMID 24557289, 24457781, 22090302, 19945599, 24365431, 24713322
- CSF3 (colony stimulating factor 3): PMID 21442638, 22736463, 20233744, 20233744, 21381797, 23520135
- CYLD (CYLD lysine 63 deubiquitinase): PMID 24551858, 22305104, 24507060, 22741806, 24406477, 24134154
- CYP2C8 (cytochrome P450 family 2 subfamily C member 8): PMID 20858170, 20540693, 21417789, 20516468, 21880518
- CYREN (cell cycle regulator of NHEJ): PMID 22588596, 20020180, 24193797, 21945243, 23756996, 23618572
- DDR2 (discoidin domain receptor tyrosine kinase 2): PMID 18832434, 23242127, 22133492, 21919947, 22917251, 22204483
- DSC2 (desmocollin 2): PMID 24333772, 20044908, 23454203, 23249324, 21983568, 23313920
- EGF (epidermal growth factor): PMID 23225026, 20123270, 22075779, 23624083, 20864423, 22744334
- ERBB2 (erb-b2 receptor tyrosine kinase 2): PMID 22326934, 23489210, 21690287, 20959813, 22311561, 20571608
- F3 (coagulation factor III, tissue factor): PMID 20438541, 22379336, 22648838, 22487218, 24601686, 24659969
- F9 (coagulation factor IX): PMID 22261947, 22144183, 23636477, 21781237, 20553560, 22547173
- FGF7 (fibroblast growth factor 7): PMID 24823628, 22740219, 21317850, 24357856, 24357856, 21082934
- GALP (galanin like peptide): PMID 23348189, 22188412, 24905294, 20455340, 20592324, 20231735
- GCG (glucagon): PMID 21683194, 23587733, 23924950, 23294796, 23294796, 24191254
- GCK (glucokinase): PMID 21105885, 24682238, 20333764, 20543762, 23739989, 20375199
- GGH (gamma-glutamyl hydrolase): PMID 22816098, 22816098, 20303785, 21975668, 22105729, 20739147
- GLP2R (glucagon like peptide 2 receptor): PMID 24161075, 20864657, 21314232, 22744334, 22744334
- GPX1 (glutathione peroxidase 1): PMID 20080034, 22125185, 24988846, 22173336, 23644928, 24189176
- HAMP (hepcidin antimicrobial peptide): PMID 21091647, 22998881, 22045566, 21799206, 20805566, 20826742
- HBB (hemoglobin subunit beta): PMID 21562642, 19756401, 22979948, 20392556, 21875353, 23836319
- HFE (homeostatic iron regulator): PMID 20813896, 21426887, 20876673, 21880518, 24922956
- HLP (hyperkeratosis lenticularis perstans): PMID 22845044, 21163185, 21067331, 22264937, 24383983, 23292752
- HPD (4-hydroxyphenylpyruvate dioxygenase): PMID 22251065, 21324382, 24453366, 20708695, 19931370, 20460123
- ICAM1 (intercellular adhesion molecule 1): PMID 22013486, 19926177, 20852092, 20852092, 21479995
- IFNA17 (interferon alpha 17): PMID 23131988, 20632214, 24709263, 24199625, 24325818
- IFNB1 (interferon beta 1): PMID 20362388, 23641231, 21163185, 22321967, 21710707
- IFNG (interferon gamma): PMID 20056184, 20028208, 20028208, 23463186, 20064070, 24194918
- IGFBP1 (insulin like growth factor binding protein 1): PMID 22882288, 24427493, 24427493, 23518489, 23518489, 19851097
- IGLL1 (immunoglobulin lambda like polypeptide 1): PMID 21958455, 21547994, 21799649, 24063563, 23332024, 23351270
- IGLL2P (immunoglobulin lambda like polypeptide 2, pseudogene): PMID 21224435, 20581323, 24888281, 22539587, 23941331, 22170541
- IGLL3P (immunoglobulin lambda like polypeptide 3, pseudogene): PMID 21683212, 21184712, 20971617, 24296035, 21486273, 21483641
- IL10 (interleukin 10): PMID 22499997, 22499997, 20028208, 21396307, 23302299, 23412711
- IL2 (interleukin 2): PMID 21720558, 23412711, 22968562, 21823012, 21619579, 23825906
- IL27 (interleukin 27): PMID 22905267, 22504663, 22504663, 23602665, 24194918, 22745375
- IL4 (interleukin 4): PMID 20056184, 21501850, 23160152, 22745375, 23728173, 23426341
- IL6 (interleukin 6): PMID 23304538, 22093900, 24738290, 20703144, 21396307, 21145571
- INS (insulin): PMID 23234361, 20359545, 24878212, 20122815, 21317647, 21478329
- IRF6 (interferon regulatory factor 6): PMID 23451525, 19487975, 20395852, 21146460, 23826335, 23781123
- KAT5 (lysine acetyltransferase 5): PMID 23182811, 21315192, 22623055, 22570294, 20148270, 20929915
- KRT6B (keratin 6B): PMID 23134183, 24224003, 22440267, 21745766, 19883150, 22411267
- KSR1 (kinase suppressor of ras 1): PMID 20811542, 23904636, 22948872, 22329610, 22431471, 24651213
- LCT (lactase): PMID 21939778, 24157971, 22282868, 22269899, 24379010, 23373755
- LDHA (lactate dehydrogenase A): PMID 19916739, 22699972, 24158888, 21252496, 24124335, 20493946
- LEP (leptin): PMID 23348400, 21554807, 22166982, 22770668, 22308845, 20123272
- LTF (lactotransferrin): PMID 21394986, 21415742, 23163310, 24938866, 23915638
- LYZ (lysozyme): PMID 21986443, 23096015, 23707467, 21146492, 21129458
- MCPH1 (microcephalin 1): PMID 20561031, 22282868, 22269899, 24180519, 24379010, 23237652
- MDK (midkine): PMID 22711717, 23064757, 22575542, 22664332, 22728746, 23979089
- MPO (myeloperoxidase): PMID 21240011, 19427178, 23622524, 20405274, 22549765, 24579056
- MTR (5-methyltetrahydrofolate-homocysteine methyltransferase): PMID 21375441, 24780058, 23917096, 20165593, 20362388, 23256518
- NELFCD (negative elongation factor complex member C/D): PMID 21687431, 23880085, 24348475, 20056184, 21569773, 21419162
- NHS (NHS actin remodeling regulator): PMID 21407246, 23472492, 19843199, 24653140, 21570485, 24261001
- OPTN (optineurin): PMID 23299465, 22093900, 22093900, 22989940, 20703144, 21061042
- PF4V1 (platelet factor 4 variant 1): PMID 24830900, 20571919, 21316987, 23296239, 23117667
- PHETA1 (PH domain containing endocytic trafficking adaptor 1): PMID 21221003, 20177912, 22708031, 20539007, 23153963, 21376217
- PITX1 (paired like homeodomain 1): PMID 22992966, 25027213, 22512878, 25021817, 19229617, 20180753
- PLAT (plasminogen activator, tissue type): PMID 20350981, 21205247, 22811451, 22513946, 24057605, 24933192
- PLXNA3 (plexin A3): PMID 22216890, 21395962, 21958455, 21802777, 24682238, 21714640
- POLD3 (DNA polymerase delta 3, accessory subunit): PMID 22473434, 22870274, 21507711, 21324382, 23419346
- PTH (parathyroid hormone): PMID 22614111, 22646526, 23518489, 23902731, 23636002, 21556746
- RHO (rhodopsin): PMID 24338573, 23984003, 24721186, 24751623, 23325918, 20703496
- SERPINA5 (serpin family A member 5): PMID 21348950, 24800475, 21838659, 23378254, 24337310
- SERPINA6 (serpin family A member 6): PMID 21781356, 22245762, 19846668, 21825091, 23403874, 24972478
- SIGLEC7 (sialic acid binding Ig like lectin 7): PMID 21499946, 23413196, 23413196, 23363694, 23363694, 21368655
- SIL1 (SIL1 nucleotide exchange factor): PMID 23226640, 20524974, 22747539, 24251448, 20860631, 23562752
- SKAP2 (src kinase associated phosphoprotein 2): PMID 22178575, 23419332, 20537501, 20487559, 23551983
- SLC17A5 (solute carrier family 17 member 5): PMID 22470017, 22105928, 23440500, 23845629, 22735873, 22983080
- SLC25A16 (solute carrier family 25 member 16): PMID 24645025, 21073397, 21037514, 23893019, 22957290, 22012488
- SLC25A20 (solute carrier family 25 member 20): PMID 22591808, 23567306, 23451525, 22166982, 23867013
- SLC9A6 (solute carrier family 9 member A6): PMID 22982695, 23280538, 23995977, 24992977, 24744235, 23466022
- SOD1 (superoxide dismutase 1): PMID 21073397, 20565331, 23872446, 23593253, 23644928
- SST (somatostatin): PMID 20307604, 20926242, 22539381, 22999046, 21121441, 24506391
- TAPBP (TAP binding protein): PMID 22189315, 24506393, 23354970, 22285029, 24682946, 20662635
- TCP1 (t-complex 1): PMID 23860247, 22614111, 20721834, 20428988, 23071417, 22863286
- TLR2 (toll like receptor 2): PMID 21184675, 24475289, 24598720, 24598720, 21823012, 21823012
- TLR4 (toll like receptor 4): PMID 24990882, 21184675, 24893985, 20631391, 21823012, 21823012
- TMPRSS6 (transmembrane serine protease 6): PMID 22169218, 23319530, 23319530, 24382527, 24382527, 24382527
- TNF (tumor necrosis factor): PMID 21392781, 21122522, 20208416, 22075779, 22475222, 22337230
- TNFAIP1 (TNF alpha induced protein 1): PMID 21430638, 24793247, 24105406, 22219566, 24379897, 21426888
- TRAPPC9 (trafficking protein particle complex subunit 9): PMID 22322015, 22238760, 21937702, 24254039, 21221731, 21239737
- TTR (transthyretin): PMID 23114949, 22379336, 21160817, 24292028, 23972272, 22695241
